PFOCR Pathway Figure Associations 2023
Organism: Homo sapiens
Source: Harmonizome

## PMC2597811__F1
Molecular Genetics of Colorectal Cancer: An Overview (Pathway Figure Optical Character Recognition, )
Genes: APC, KRAS, MLH1, MSH2, PMS2, SMAD4

## PMC2938150__F3
Comparison of fluxes of central carbon metabolism determined by MFA and predicted from a genome-scale metabolic model (Pathway Figure Optical Character Recognition, )
Genes: CS, GAPDH, TK1, TK2

## PMC2891948__F2
Addicted Synapse: Mechanisms of Synaptic and Structural Plasticity in Nucleus Accumbens (Pathway Figure Optical Character Recognition, )
Genes: BDNF, CDK5, DRD1, DRD2

## PMC2743272__F1
Mechanisms underlying the pleiotropic effects of statins in stroke (Pathway Figure Optical Character Recognition, )
Genes: BMP2, CDC42, ITPA, RAC1

## PMC1783693__F3
Involvement of Oxidative Stress and the JNK Pathway in Glucose Toxicity (Pathway Figure Optical Character Recognition, )
Genes: IRS1, TNF, TYR

## PMC2661568__F6
Schematic model of sequential hippocampal aging changes (Pathway Figure Optical Character Recognition, )
Genes: APOD, APOE, SOAT1

## PMC3194221__F2
1,25(OH)2D3 intracellular signalling pathway (Pathway Figure Optical Character Recognition, )
Genes: RXRA, SRC, VDR

## PMC3216694__F1
Regulation of mammalian physiology, development, and disease by the sphingosine 1-phosphate and lysophosphatidic acid receptors (Pathway Figure Optical Character Recognition, )
Genes: CA1, LPA, LPP, MAG, PC, SRF

## PMC2686679__F12
Signaling pathway leading to Egr-1 biosynthesis in thrombin or carbachol-stimulated 39M1-81 cells (Pathway Figure Optical Character Recognition, )
Genes: EGF, EGR1, ELK1, REST, SRF

## PMC2675552__F3
Mechanism of action of toll-like receptors (TLRs) (Pathway Figure Optical Character Recognition, )
Genes: IRF3, TLR1, TLR2, TLR4

## PMC3024251__F6
Downregulation of miR-342 is associated with tamoxifen resistant breast tumors. (Pathway Figure Optical Character Recognition, )
Genes: ATM, ATR, FANCL, POLE

## PMC3099728__F8
Molecular model of Foxo1 and IGF1/insulin regulation of osteocalcin expression (Pathway Figure Optical Character Recognition, )
Genes: FOXO1, IGF1, PTEN, RUNX2

## PMC2441985__F3
The regulation of the insulin signaling pathway by miRNA cluster mmu-mir-183-96-182 (Pathway Figure Optical Character Recognition, )
Genes: GRB2, IRS1, RASA1, SHC1

## PMC1383550__F2
Two branches of the class I PI3K pathway (Pathway Figure Optical Character Recognition, )
Genes: CDC42, GSK3B, PDK1, PTEN, TF, TYR

## PMC2795496__F5
A model on the action of EIN3/EIL1 and PIF1 in regulating cotyledon greening (Pathway Figure Optical Character Recognition, )
Genes: COP1, PIF1, POR

## PMC3125348__F2
Visual representation of the JA/SA/ET biosynthesis and signaling pathways (Pathway Figure Optical Character Recognition, )
Genes: EBF1, EBF2, MKS1

## PMC2106369__F1
Schematic overview of the RANK-NFKB signalling pathway (Pathway Figure Optical Character Recognition, )
Genes: TAB1, TAB2, TRAF6, VCP

## PMC2819346__F1
Hepatic Overexpression of Glycerol-sn-3-phosphate Acyltransferase 1 in Rats Causes Insulin Resistance (Pathway Figure Optical Character Recognition, )
Genes: GPAT3, LPA, PC

## PMC2912554__F6
Tumor suppressor pathways control Mdm2 function (Pathway Figure Optical Character Recognition, )
Genes: CDK4, CDK6, MDM2, SMAD2, SMAD3

## PMC3010981__F1
Aldose Reductase Inhibition Prevents Metaplasia of Airway Epithelial Cells (Pathway Figure Optical Character Recognition, )
Genes: MUC5AC, MUC5B, STAT6

## PMC136456__F7
The modulation of cellular signaling pathways by NS5A (Pathway Figure Optical Character Recognition, )
Genes: BAD, GAB1, GRB2

## PMC2519541__F2
Integration of the AinS-AinR and LuxI-LuxR quorum sensory pathways (Pathway Figure Optical Character Recognition, )
Genes: ACE, C6, MED8

## PMC2809778__F2
Mitochondrial quality control: insights on how Parkinson's disease related genes PINK1, Parkin, and Omi/HtrA2 interact to maintain mitochondrial homeostasis (Pathway Figure Optical Character Recognition, )
Genes: HTRA2, PINK1, POLG, POLRMT, TFAM, TRAP1

## PMC2807379__F6
Nephronophthisis: Disease Mechanisms of a Ciliopathy (Pathway Figure Optical Character Recognition, )
Genes: APC, GSK3B, LRP5, LRP6, REST

## PMC2475560__F3
Adult stem cell maintenance and tissue regeneration in the ageing context (Pathway Figure Optical Character Recognition, )
Genes: GRB2, SMAD2, SMAD3, SMAD4, TF

## PMC2504760__F1
Mechanisms by which diabetes increases cardiovascular disease (Pathway Figure Optical Character Recognition, )
Genes: AR, CD36, ICAM1, TNF, VCAM1

## PMC2692823__F2
Hypoxic pulmonary vasoconstriction and their roles in pulmonary hypertension: new findings for an old problem (Pathway Figure Optical Character Recognition, )
Genes: KY, STIM1, TRPC6

## PMC2975271__F9
Schematic model for regulation of mTOR pathway signaling through interaction of the p53 target Plk2 with TSC proteins (Pathway Figure Optical Character Recognition, )
Genes: MTOR, PLK2, TSC1, TSC2

## PMC2773630__F6
Molecular interactions during pheromone induced cell polarization (Pathway Figure Optical Character Recognition, )
Genes: CDC42, CDK1, FAR1

## PMC2999475__F8
Summary of metabolomic findings in Hnf1a-null mice (Pathway Figure Optical Character Recognition, )
Genes: HNF1A, PAH, SLC6A15, SLC6A20

